Organism: Homo sapiens
Source: miEAA, miRPathDB GO Biological process mature

microRNAs (12):
hsa-miR-126-3p, hsa-miR-133b, hsa-miR-146a-5p, hsa-miR-199a-5p, hsa-miR-21-5p, hsa-miR-223-3p, hsa-miR-29b-3p, hsa-miR-29c-3p, hsa-miR-451a, hsa-miR-495-3p, hsa-miR-5688, hsa-miR-9-5p

microRNA set: macrophage differentiation
